GO term: positive regulation of TOR signaling
Species: Macaca mulatta
Database: Gene Ontology annotations
Description: Any process that activates or increases the frequency, rate or extent of TOR signaling.
Identifier: GO:0032008
Synonyms: positive regulation of target of rapamycin signaling pathway; positive regulation of target of rapamycin signalling pathway; positive regulation of TOR signaling pathway; positive regulation of TOR signalling pathway; up regulation of TOR signaling pathway; up-regulation of TOR signaling pathway
Parent terms: is a regulation of TOR signaling; is a positive regulation of intracellular signal transduction
Regulates: positively regulates TOR signaling
Child terms with annotated genes: positive regulation of TORC1 signaling (56); positive regulation of TORC2 signaling (7)
Aspect: biological process
Evidence codes: IBA biological aspect of ancestor; IEA electronic annotation; ISS sequence or structural similarity

Genes annotated directly (5):
- FLCN (folliculin): involved in, IEA; ISS
- GAS6 (growth arrest specific 6): involved in, ISS
- LAMTOR4 (late endosomal/lysosomal adaptor, MAPK and MTOR activator 4): involved in, IEA; IBA
- LEP (leptin): involved in, IEA; ISS
- SEC13 (SEC13 homolog, nuclear pore and COPII coat complex component): involved in, IBA

Genes annotated directly: involved in, IEA (25):
- ARF5 (ADP ribosylation factor 5)
- CCL5 (C-C motif chemokine ligand 5)
- F10 (coagulation factor X)
- F3 (coagulation factor III, tissue factor)
- F7 (coagulation factor VII)
- GOLPH3 (golgi phosphoprotein 3)
- HDAC3 (histone deacetylase 3)
- HTR6 (5-hydroxytryptamine receptor 6)
- LAMTOR1 (late endosomal/lysosomal adaptor, MAPK and MTOR activator 1)
- LAMTOR2 (late endosomal/lysosomal adaptor, MAPK and MTOR activator 2)
- LAMTOR3 (late endosomal/lysosomal adaptor, MAPK and MTOR activator 3)
- MLST8 (MTOR associated protein, LST8 homolog)
- RELN (reelin)
- RHEB (Ras homolog, mTORC1 binding)
- RICTOR (RPTOR independent companion of MTOR complex 2)
- RPTOR (regulatory associated protein of MTOR complex 1)
- RRAGA (Ras related GTP binding A)
- RRAGB (Ras related GTP binding B)
- RRAGC (Ras related GTP binding C)
- RRAGD (Ras related GTP binding D)
- SLC38A9 (solute carrier family 38 member 9)
- SMCR8 (SMCR8-C9orf72 complex subunit)
- TBK1 (TANK binding kinase 1)
- TREM2 (triggering receptor expressed on myeloid cells 2)
- WDR24 (WD repeat domain 24)

Further genes annotated to more specific terms (46):
OTUD5, ATP6V0D1, CSNK1A1, WDR59, FNIP2, ATP6V1E1, WAC, LAMTOR5, GPR137B, SRMS, SCARF2, CLEC16A, NCKAP1L, SRC, USP32, RBX1, PIM1, OTUD7B, PIH1D1, EP300, PIP4P1, RHEBL1, MIOS, MAT2A, GPR137,
RNF167, ATP6V1D, SYK, SESN2, GPR137C, STAMBPL1, USP4, USP9X, AKT1, ATP6AP1, CTNS, LARS1, OGT, KLHL22, A0A5F8A759, PRMT1, RPS6KB1, CUL3, SAMTOR, A0A5F8AJF2, GPR155
